Organism: Mus musculus
Source: Enrichr library Allen Brain Atlas
Set type: genes expressed above or below the brain average in a brain structure
Resource: http://www.brain-map.org/

Up-regulated or higher (301):
Abca13, Abcd3, Acrv1, Adam12, Adamdec1, Adamts19, Add3, Adgrf1, Adgrf4, Adhfe1, Afm, Aipl1, Akap13, Alx3, Ankrd1, Ano4, Apoa1, Apold1, Arhgap10, Art1, Asb7, Atoh8, Atrx, Aurkc, Bdkrb1,
Bend7, Bicc1, Bnipl, Bpi, Bpifb4, C10ORF2, C11ORF84, C11ORF96, C14ORF180, C15ORF40, C18ORF54, C1d, C9ORF41, CALML5, Capn5, Capn6, Carmil1, Ca3, Casc3, Casp2, Cd300ld, Cd3g, Cd53, Cd69, Cd79b,
Cdc14a, Cdca8, Cdhr1, Cdk15, Cetn1, Chd1l, Chic2, Chst14, Ciao2a, Ckap5, CLEC18B, Clec7a, Cpa6, Cpne3, Crybg3, Csf1r, Csn2, Ctdsp1, Ctnnd2, CXORF23, CXORF66, Cyp20a1, Dapp1, DAZ2, Dclre1c,
Ddo, Dennd4c, Derl3, Dhx40, Dpep2, Dpp4, Dpy19l2, Dpys, Dusp2, Dusp23, Dvl2, Eapp, Echdc2, Edn2, Efna4, Eomes, Ep300, Epc1, Epha3, Eri1, Espnl, Fam124a, Fam180a, Fam8a1, Fancc,
Fat4, Fcrl5, Fer1l5, Ffar3, Fgfbp1, Filip1l, Ftmt, Gcnt1, Gli3, Gnat2, Gng4, Gngt1, Gp1bb, Gpr158, Gstcd, Gstm3, Gucy2d, H1f3, Haus6, Hgd, Hlx, Hpgds, Hsd17b6, Hspa13, Ifitm3,
Il13ra2, Il17d, Il1rn, Il20rb, Il2ra, Impdh1, Kank3, Kcnb2, Kcnv1, Kel, KIF4A, Klk12, Klk9, Krtdap, Lgr5, Lipt1, Llph, Lmln, Lrfn3, Lrp2, Lrrc30, Lrrc55, Lrtm1, Lsm1, Ly9,
Lypd5, Mageh1, Map3k1, Map3k10, Marchf9, Med11, Mitf, Mst1, Mst1r, Mto1, Mycbp, Myo1g, Nanog, Ncapg2, Ncf4, Neb, Neil1, Nfkb2, Nhlh1, Nlrp9b, Nmb, Noazfp, Nos2, Noxa1, Npffr2,
Nphp1, Nr0b1, Tec, Nt5e, Ntn4, Ntsr2, Or10w1, OR4C45, Or4d6, OR7C1, Or9q1, Ormdl1, Otop2, Otx1, Oxsm, Padi4, Palm3, Pcdha6, Pcdhb5, Pcdhgb5, Pcdhgb7, Pclo, Pirt, Pkn2, Plb1,
Plin1, Pnlip, Popdc2, Ppp3cc, Prdm1, Prkcsh, Prr15l, Prss27, Prss50, Pygl, Rab44, Rad1, Raph1, Rasa2, Rasa4, Rbbp9, Rbm44, Rgr, Rinl, Ripk2, Rragd, Rsbn1, S1pr3, Sack1b, Scn10a,
Sdr42e1, Selp, Sgsm3, Sh3pxd2a, Six5, Slc15a3, Slc16a5, Slc16a8, Slc22a1, Slc22a8, Slc35f2, Slc37a1, Slc9a5, Slc9a9, SLCO1A2, Slco4c1, Slf1, Slpi, Smad6, Smurf2, Snapc2, Sntg2, Sox4, Sp8, Spaca4,
Stard8, Steap3, Syk, Syngr4, Taf12, Tbx6, Tceal7, Tes, Tfpi2, Tgm6, Thbd, Tlnrd1, Tlr2, Tmem121, Tmem229a, Tmem40, Tmprss7, Tnfaip8, Tnfrsf19, Tnnc1, Trdn, TRIM6-TRIM34, Trp53inp1, Trpm1, Trpm5,
TTC30A, Tubgcp6, Tulp3, Tut4, Uba7, Ugt2a1, Usp12, Vsig2, Wdr48, Wdr54, Wnt2, Xpnpep1, Zbtb12, Zbtb41, Zc3h12d, Zfp36l2, Zfp503, Zfp518b, Zfp64, ZNF43, ZNF471, ZNF558, ZNF658, ZNF688, ZNF799,
Zscan12

Down-regulated or lower (300):
Aatk Abhd12 Abhd14b Acsl3 Acta1 Actr10 Adam23 Aldh1l1 Anapc4 Ank Ank1 Ankrd24 Ankrd34b Anln Ap2s1 App Armcx1 Arrdc3 Aspa Atg4b Atp5f1a Atp5if1 Atp5po Atp6v1e1 Atxn10
Atxn2l Avpi1 Banf2 Blmh Brd8 Bscl2 Bsg C6ORF203 Cacna1g Calr Ccdc137 Cd248 Cd81 Cd82 Cd99l2 Cdo1 Cds2 Cenpf Cfdp1 Chga Cldn11 Clic6 Clspn Clu Col6a2
Cpsf3 Crlf2 Cryab Csnk1e Csnk1g2 Csrp1 Cstf2 Ctps1 Cttnbp2nl Daam2 Ddi2 Ddx39a Ddx39b Ddx5 Dennd5a Dip2a Dlx3 Dnajc6 Donson Dusp26 E2f6 Ecel1 Edf1 Eef2 Endod1
Eno2 Enpp5 Ephb1 Exosc7 FAM127C Fam162a Fam98c Fasn Fbrs Fgfr2 Fig4 Fkbp4 Fzd8 G3bp2 Gabarap Gak Galnt6 Gas1 Gas6 Gatm Gdi2 Gfi1b Gfra1 Ghitm Glo1
Glra2 Glrb Gltp Gnas Gnb2 Gnpat Golga1 Gpr137 Gpr37 Gprasp1 Gps1 Gramd1a Gria4 Grina Hagh Haghl Hectd2 Hgsnat Higd2a Hmox2 Hnrnpd Hoxd9 Hspd1 Huwe1 Ifnar1
Igfbp2 Ina Insig1 Irak1 Jam3 Jun Kansl1 Kazn Kcnk16 Kctd10 KIAA0930 Kif5b Klc2 Klf7 Klhdc10 Klhl24 Kndc1 Lamp1 Llgl1 Lrpprc Lynx1 Fez1 Map2k6 Mapk8ip2 Mapk9
Mcm3ap Mfsd6 Mkln1 Mns1 Mobp Mog Pfn2 Mpnd Mrpl20 Mrpl35 Mrpl39 Mrps18b Mrps22 Mrps31 Mrps35 Mag Mtrr Myh11 Nars1 Ndn Ndrg1 Ndufs1 Ndufs8 Ndufv2 Ndufv3
Nefh Nfx1 Ngdn Nipsnap2 Nop56 Olig1 Omg Osbpl6 Pacs2 Pafah1b1 Pak3 Park7 Pcyox1 Pdcl3 Pdk3 Peg3 Pgam1 Phf14 Picalm Plcd1 Plekhh1 Pllp Plp1 Plscr3 Pnpo
Polr2m Ppp1r9a Ppp2r1a Mbp Prnp Psmc1 Pstpip2 Ptges3 Qdpr Rab27b Rab30 Rab3gap1 Rabac1 Rabepk Ralgds Ran Rap1gap Rbck1 Rbm38 Rbm6 Rcan3 Rec8 Rela Resp18 Ripply3
Rnf130 Rnf208 Rogdi Rpl13a Rpl35a Rpl5 Rpn1 Rpn2 Rps24 Rps7 Rps8 Rrp12 Sacm1l Sar1b Scarb2 Scnn1g Sema5b Sema6d Sema7a Septin7 Setd5 Setd7 Sez6l2 Sf3b2 Sgk1
Sirt2 Skp1 Slc19a1 Slc25a12 Slc25a3 Slc27a4 Slc36a4 Slc38a1 Slc39a14 Slc44a1 Slc9a7 Slit2 Sox10 Ssr1 Sst Stim1 Stk25 Stmn3 Stmn4 Syt2 Syt5 Tecr Tmed4 Tmem242 Tmem50b
Tmem9 Tnfrsf21 Tppp3 Trpc4ap Tspan2 Tspan3 Ttc3 Ttyh2 Ube2j1 Ubqln1 Uchl1 Uckl1 Uqcrc1 Usp24 Usp48 Vdac3 Vps28 Vps37c Vps53 Vwf Wnt1 Zcwpw2 Zdhhc20 Zfp410 Zfp423

Gene set: Frontal pole, cerebral cortex
